Organism: Mus musculus
Source: miEAA, miRTarBase mature

microRNAs (1):
- mmu-miR-129-5p

microRNA set: Ssbp3
